# npas2

Organism: Homo sapiens
Source: Harmonizome dataset GeneRIF Biological Term Annotations
Set type: biological term
Association: gene-biological term associations from literature-supported statements describing functions of genes
Measurement: association by literature curation

neuronal PAS domain protein 2. The protein encoded by this gene is a member of the basic helix-loop-helix (bHLH)-PAS family of transcription factors. A similar mouse protein may play a regulatory role in the acquisition of specific types of memory. It also may function as a part of a molecular clock operative in the mammalian forebrain. [provided by RefSeq, Jul 2008] (NCBI Entrez Gene Database, 4862)

Genes (6):
- BMAL1 (basic helix-loop-helix ARNT like 1)
- CLOCK (clock circadian regulator)
- GRIK2 (glutamate ionotropic receptor kainate type subunit 2)
- NPAS2 (neuronal PAS domain protein 2)
- NR1D1 (nuclear receptor subfamily 1 group D member 1)
- RORA (RAR related orphan receptor A)
